Regulator (lncRNA or gene): LINC01579 (long independently transcribed non-coding RNA 1579)
Species: Homo sapiens
Database: LncTarD

Positively regulated targets (1):
- EIF4G2 (eukaryotic translation initiation factor 4 gamma 2): Glioblastoma, ceRNA(miR-139-5p), cell proliferation(+);apoptosis process(-); PMID 31187495
